Organism: Homo sapiens
Source: miEAA, miRPathDB GO Biological process mature

microRNAs (25):
- hsa-miR-1-3p
- hsa-miR-124-3p
- hsa-miR-125a-5p
- hsa-miR-126-3p
- hsa-miR-133b
- hsa-miR-135a-5p
- hsa-miR-146a-5p
- hsa-miR-148a-3p
- hsa-miR-152-3p
- hsa-miR-153-3p
- hsa-miR-16-5p
- hsa-miR-200b-3p
- hsa-miR-200c-3p
- hsa-miR-203a-3p
- hsa-miR-205-5p
- hsa-miR-206
- hsa-miR-22-3p
- hsa-miR-27a-5p
- hsa-miR-29a-3p
- hsa-miR-29b-3p
- hsa-miR-29c-3p
- hsa-miR-31-5p
- hsa-miR-429
- hsa-miR-451a
- hsa-miR-574-3p

microRNA set: cell-substrate junction assembly
